De Sanctis-Cacchione syndrome
Homo sapiens, Rat Genome Database disease ontology annotations

A xeroderma pigmentosum characterized by xeroderma pigmentosum, short stature, intellectual disabilities, and progressive neurologic degeneration.

Identifier: DOID:0112158
Synonyms: Desanctis-Cacchione Syndrome; xeroderma pigmentosum, mental deficiency, dwarfism, and gonadal hypoplasia; xeroderma pigmentosum with neurologic manifestation; xerodermic idiocy of de Sanctis and Cacchione
Parent terms: is a xeroderma pigmentosum; is a intellectual disability; is a hypogonadism; is a Dwarfism
Evidence codes: EXP inferred from experiment; IAGP association of genotype and phenotype

Genes annotated directly (1):
- ERCC6 (ERCC excision repair 6, chromatin remodeling factor): EXP from CTD PMID:10767341; IAGP from OMIM; IAGP from ClinVar PMID:10447254; 7 more
